# DEAD/H-box RNA helicase binding

Organism: Xenopus tropicalis
Source: Gene Ontology annotations
Aspect: molecular function
Evidence codes: ISS sequence or structural similarity

Binding to a DEAD/H-box RNA helicase.

Genes annotated directly (1):
- lsm14a (LSM14A mRNA processing body assembly factor): enables, ISS

Identifier: GO:0017151
Parent terms: is a enzyme binding
